# MAP1LC3B (microtubule associated protein 1 light chain 3 beta)

Organism: Homo sapiens
Source: ChIP-Atlas target genes
Method: ChIP-seq peaks within 1 kb of the transcription start site, averaged over public experiments; at most 1,000 genes are listed

Genes ranked by mean peak score (7):
RPL26L1 CCDC137 CYP4F11 MGAT4C GAGE2C GAGE2B GAGE2A
